microRNA set: positive regulation of nucleotide-binding oligomerization domain containing 2 signaling pathway
Species: Homo sapiens
Database: miEAA, miRPathDB GO Biological process mature

microRNAs (3):
hsa-miR-146a-5p, hsa-miR-146b-5p, hsa-miR-34a-5p
